Set: Sidpn
Species: Drosophila melanogaster
Database: FlyEnrichr library GO Biological Process 2018
Set type: genes annotated to a Gene Ontology biological process

Genes (52):
ebi, CG13287, Kdm4A, Taf4, CG8388, CG42741, CG3815, Ssl1, cad, CG1647, Taf13, NC2beta, hkb, ATbp, Uxt, zld, sage, CG2712, TfIIB, nvy, dac, Taf7, Optix, Coop, Tbp,
Ada3, Six4, dan, CG9215, CrebB, CG8159, tai, Pfdn5, rept, Trf2, edl, CG3919, Lim1, cas, dmrt11E, CG18764, CG12071, CrebA, Prp3, nub, su(Hw), ind, spen, Ptx1, Kdm4B,
Ubx, pros
